Organism: Homo sapiens
Source: Rat Genome Database disease ontology annotations
Evidence codes: IAGP association of genotype and phenotype

Genes annotated directly (1):
- ORC4 (origin recognition complex subunit 4): IAGP from ClinVar; IAGP from OMIM; IAGP from ClinVar PMID:18414213; 4 more

Disease: Meier-Gorlin syndrome 2
A Meier-Gorlin syndrome that has material basis in homozygous or compound heterozygous mutation in the ORC4 gene on chromosome 2q23.
Identifier: DOID:0080513
Synonyms: MGORS2; ORC4-related condition; ORC4-RELATED DISORDERS
Parent terms: is a autosomal recessive disease; is a Meier-Gorlin syndrome
